L-threonylcarbamoyladenylate synthase activity
Danio rerio, Gene Ontology annotations

Catalysis of the reaction: L-threonine + hydrogencarbonate + ATP = L-threonylcarbamoyladenylate + diphosphate + H2O.

Identifier: GO:0061710
Parent terms: is a nucleotidyltransferase activity
Aspect: molecular function
Evidence codes: IBA biological aspect of ancestor; IEA electronic annotation

Genes annotated directly (3):
- si:ch211-153b23.3 (si:ch211-153b23.3): enables, IEA; IBA
- si:ch211-153b23.4 (si:ch211-153b23.4): enables, IEA; IBA
- yrdc (yrdC N(6)-threonylcarbamoyltransferase domain containing): enables, IEA
